Organism: Homo sapiens
Source: Enrichr library DisGeNET
Set type: genes associated with a disease
Resource: https://www.disgenet.org

Genes (17):
MTMR14, RYR1, TTN, SELENON, MYH7, STIM1, BIN1, CCDC78, ACTA1, TPM2, MYF6, TPM3, AMPH, ORAI1, DNM2, SPEG, MTM1

Gene list: Autosomal Recessive Centronuclear Myopathy
